microRNA set: GO0000421 autophagic vacuole membrane
Species: Mus musculus
Database: miEAA, miRWalk GO mature

microRNAs (4):
- mmu-miR-223-3p
- mmu-miR-26a-5p
- mmu-miR-301b-3p
- mmu-miR-340-5p
